synapsis initiation complex
Saccharomyces cerevisiae S288C, Gene Ontology annotations

A SUMO-E3 ligase complex capable of promoting synapsis, the meiotic cell cycle process where side by side pairing and physical juxtaposition of homologous chromosomes is created during meiotic prophase.

Identifier: GO:0106069
Parent terms: is a SUMO ligase complex; is a nuclear protein-containing complex; part of condensed nuclear chromosome
Aspect: cellular component
Evidence codes: NAS non-traceable author statement

Genes annotated directly (4):
- CST9 (SUMO ligase CST9): part of, NAS PMID:16847351
- SPO16 (Spo16p): part of, NAS PMID:16847351
- SPO22 (Spo22p): part of, NAS PMID:16847351
- ZIP2 (Zip2p): part of, NAS PMID:16847351
